mutation frequency: increased (antimycin A)
Saccharomyces cerevisiae S288C, Saccharomyces Genome Database phenotype annotations

Parent terms: is a mutation frequency: increased

Genes whose perturbation gives this phenotype (2):
- RAD50 (MRX complex DNA-binding subunit): null, classical genetics PMID:23276591
- XRS2 (Xrs2p): null, classical genetics PMID:23276591
